L-cystine transmembrane transporter activity
Canis lupus familiaris, Gene Ontology annotations

Enables the transfer of L-cystine from one side of a membrane to the other.

Identifier: GO:0015184
Parent terms: is a sulfur amino acid transmembrane transporter activity; is a L-amino acid transmembrane transporter activity; is a modified amino acid transmembrane transporter activity
Aspect: molecular function
Evidence codes: IBA biological aspect of ancestor; IEA electronic annotation

Genes annotated directly (3):
- CTNS (cystinosin, lysosomal cystine transporter): enables, IEA
- SLC1A4 (solute carrier family 1 member 4): enables, IEA
- SLC7A9 (solute carrier family 7 member 9): enables, IBA; IEA
